RENT complex
Aspergillus nidulans FGSC A4, Gene Ontology annotations

A protein complex that mediates transcriptional silencing at the rDNA locus (the name derives from regulator of nucleolar silencing and telophase). In Saccharomyces the complex contains Net1p, Sir2p, Cdc14p, and at least one more subunit.

Identifier: GO:0030869
Parent terms: is a chromatin silencing complex; part of nucleolus
Aspect: cellular component
Evidence codes: IEA electronic annotation

Genes annotated directly (1):
- cdcA (phosphoprotein phosphatase CDC14): part of, IEA
